Organism: Schizosaccharomyces pombe
Source: PomBase single-locus phenotype annotations

Genes whose perturbation gives this phenotype (1):
- rpb7 (DNA-directed RNA polymerase II subunit Rpb7): rpb7+ (wild_type, Knockdown, microscopy) PMID:25530312

Phenotype: curved, elongated, multinucleate multiseptate vegetative cell
A cell morphology phenotype observed in the vegetative growth phase of the life cycle in which a cell is elongated, has more than one septum and more than one nucleus, and is curved along the long axis.
Identifier: FYPO:0004902
Synonyms: curved, elongated, multinucleate multiseptate cell during vegetative growth; curved, long, multinucleate multiseptate cell
Parent terms: is a elongated multinucleate vegetative cell; is a elongated multiseptate vegetative cell; is a multinucleate multiseptate vegetative cell; is a curved elongated vegetative cell
